# HUH-6-CLONE5

Organism: Homo sapiens
Source: Harmonizome dataset COSMIC Cell Line Gene Mutation Profiles
Set type: cell line
Association: gene-cell line associations by mutation of gene in cell line
Measurement: gene mutation by data aggregation

cell line derived from liver (Catalogue of Somatic Mutations In Cancer)

Genes (673):
STK31, TBL1X, PIAS3, PTPRM, BRD4, CEP250, SHISA6, TP53, ALDH7A1, EBP, AGRN, SAMD7, TMEM52, INTS1, FOXB2, BTN2A1, ACADS, SLC22A9, REXO4, GAN, KLHL41, ACTA1, SETD2, PCDHGA9, MYO10,
SHISA2, SEPTIN12, MAGI3, PCDHB18P, OR6Q1, TENM4, XIRP1, GOLGA5, CD34, SH3BP4, PRDM7, N4BP2, ADRB1, CLCC1, POLR3C, MYH11, PXDN, RAB11FIP4, CLEC4F, CCDC30, RNMT, ODF2L, MTHFD2, ACTL6A, HAO1,
POU4F1, SLC17A4, ENTPD6, ATP10B, NLRP5, NAIP, FUT2, EPPK1, ME2, NT5DC3, KRTAP9-9, DPY19L4, SZT2, LILRB5, PARP6, TUT7, MCTP2, RC3H2, KRT33B, MIA3, DPEP2, TCF23, LMTK1, CYYR1, H2BC26,
SYNJ2, SGPP2, SH2D2A, SERPINI1, FAM161B, ARAP3, MKI67, FGF9, CHRM4, GNB1, SARS2, HHIPL1, SPRYD3, PIGT, CDH23, ZNF74, MYOZ2, CYP2S1, MRAP2, PCBP1, GUCY1A1, NUP210L, ICE1, GLIPR1L2, HSPG2,
TRIM47, BMP8A, EVPL, DMBT1, KIF21A, SERPINB3, ZNF333, LZTS2, GRHL1, PDS5B, PIGO, SLC39A6, DLST, FGFR4, OR2T8, ADA, MICAL1, OR52E4, TPCN2, GPD1L, ZNF860, NEGR1, AMER2, PLXNA4, GSTM3,
C8A, DMAP1, RASGRP4, MMP24, TSKS, JCAD, CTNNB1, PEAK1, USP28, PRSS12, OR7A17, HPR, RHCE, TRPA1, MAOB, CD226, RBM28, TNNC1, SYT8, ASB2, SLC8A1, GALNT14, PCM1, IRAK4, MYO18B,
LETM2, CCDC7, RAG1, PALM2AKAP2, PLS1, PTPRD, KLHDC4, PEX10, REEP6, CCDC116, CNTNAP5, OR4X2, EN1, FABP12, PLAA, SLC14A2, OR1E1, REPIN1, OR10P1, CACNA1C, VPS4B, ZNF652, PCDHGA2, TRRAP, USP34,
PTPRO, MS4A12, ARC, AGBL1, HADHB, BARHL2, ZNF304, CCDC22, TSEN54, CDC20, MTMR3, MLXIPL, TRHR, SLC38A11, SACK1H, ARMCX5, ZCCHC4, ALMS1, MYL11, GABRG1, RNASEH2C, ADGRV1, ODAD1, RTN4RL2, TRIM3,
DDX12P, ZNF420, ABCA6, UGGT1, HMX3, ZNHIT2, MSH2, KCNB1, SLC15A4, TFRC, NENF, SPDEF, ERBIN, TAF3, DUS4L, TTI1, DEF6, NWD1, PTPRB, ELMOD1, FOXG1, CD109, RECQL5, POU5F1B, FAM167A,
NLRP4, ZNF43, LIFR, GAA, MSTO1, HOXB5, SYNE1, RSF1, HBE1, ZFP1, SSTR4, HOOK2, PMPCA, NEMF, USP42, ASPG, NEMP2, STYXL2, DNAH3, ZNF423, PCDHG@, ZNF479, XPC, PIK3C2A, PADI3,
PRTN3, ATP7B, ZSCAN16, FHAD1, GCNT2, FAABTP, CDC5L, OSBPL1A, SPTA1, PDZD2, CLPTM1, DUSP22, FAM234B, SYDE1, ENTPD7, FRG1, HOXB2, GUCY1B1, MR1, ARHGAP25, EDEM3, EMX2, TBC1D19, PES1, SOBP,
OR2A4, SLIT2, SLC15A2, GRB14, YBX2, ATP13A4, NOP56, EFR3B, TPMT, NIBAN2, ABCD4, PLAGL2, ST18, CHD7, CEP350, INSIG2, USO1, SEMA3D, KCNS1, HELB, SLAIN2, ZC3H8, DNAH9, ZNF592, MAPKAPK5,
RSPO2, EPS15, BTNL8, FLG2, SLC43A1, EXOSC10, KRTAP6-3, ITPRID2, GNRH2, ABHD14A, NSL1, RHBDD2, SON, ARHGAP31, SPRED2, H4C1, EPB42, SEMA5B, KRT78, TRPC7, PLXNB1, CDC42BPG, FLII, PROX2, CUBN,
PHF10, ANO3, CLCNKA, SIX2, TRIP11, CAPN10, RPS6KB2, STAC2, DTNA, ARL1, TJP3, BDP1, BCLAF1, ITGAX, AP3D1, DDX41, FANCD2, CDC42EP4, CLCN2, SIGLEC1, H3C1, FBXO17, ZNF208, CDH22, KMT5B,
EPG5, BLTP1, FAM193A, RNF40, GRHPR, ATP1A4, FUT1, ITGB8, PRDM14, CPNE5, F13A1, DIP2C, PCDHB10, ATG9A, CD248, PCDHB7, FAT4, PRKDC, GRM1, EIF4H, SPTBN4, MMP15, BRD7, LHX9, PHF7,
CEP170B, LIPJ, MRPL54, AXDND1, PHF24, BTN1A1, CREB3L2, TAS1R3, NOTCH4, PRDM13, DHX29, OR5W2, BRD2, MTUS1, HSPBP1, MROH7, TRIM36, CSH2, LPGAT1, HFM1, ARHGAP39, HEMGN, LYZL1, PDE8B, GABPA,
CPAP, SND1, USP4, TXNDC11, MTHFSD, GOLIM4, OR2H2, PLEKHF1, ALPI, KCNK9, GSG1, SF3B2, RASA1, DGKI, SIRPB1, TEX15, MEPE, TRIM42, TPTE, IQCH, OR6C75, ZNF717, GOLGB1, TPM3, ZNF788P,
MYO16, MADD, BCS1L, TSNAXIP1, OR2D2, MAP3K19, KRTAP10-1, ARRDC5, SEC31A, SIGLEC5, GOLGA6L2, TPM4, DCLRE1A, CYP4Z1, AGO2, CCNT2, KDM4D, TIMCC, AMPD1, LAMA5, CAST, APBA3, OTOP1, PDE2A, SLC5A11,
TSPAN32, ADAD2, CD93, CARMIL1, MRGPRE, ZNF311, KLHL20, TMPRSS7, IFT140, GAPVD1, XRCC1, PHEX, NBPF3, MUC4, TIFAB, OR51B2, MIEF2, NF2, MEI1, EFR3A, DAAM1, ORC1, DDX3X, CNTN3, PRCP,
AHNAK2, GSTK1, SCN9A, PPP2R3A, TRIM41, MARK4, PSRC1, OBSCN, KRT6B, MAN2A2, TMEM231, OR13C8, SORBS2, TPTE2, OR52N2, WDR72, OTOA, DTHD1, ADGRE2, PRX, MS4A1, EDAR, ZFHX4, WWTR1, SPTB,
MGAM, MFN2, GLB1, PRRC2B, SPAG17, FRMD4A, PBK, SULT1C2, TNXB, RIMS2, GRAMD4, GREB1, MYO7A, FSD2, AOC2, JAK3, OXCT1, DYNC1H1, PELP1, ASL, POU4F2, DEF8, IL37, WDR33, XPR1,
CSMD3, DNAH1, PCNT, TRIM31, MXD4, ZNF608, USF3, PNMA8B, ZNF771, STX18, ANXA7, CRYBG2, CLCA4, PCDHGA12, ISM1, DCAF6, GGT6, PCDH11Y, NEUROD4, KRT13, ZNF460, KALRN, HAX1, PRSS50, LEUTX,
OVCH2, DYNC1LI2, PAAF1, NALCN, PRMT6, MYBBP1A, NLRC4, PKD2, CARS2, TTN, USP54, SLC43A3, OR2M7, RAB24, GFM2, ADAMTSL2, NCKAP5L, OR6B2, TLN2, MMP26, FBLN2, RP1L1, AARS2, ZKSCAN4, DHX16,
CFAP44, COL6A1, ECSCR, CDX2, ELAPOR1, WDR70, CYP2D6, PTPN23, NCOR1, ZNF419, HYDIN, ARHGAP4, CSPP1, DVL2, TLR5, GNPTAB, UBE2R2, TMEM190, ARID2, MAST2, ADH6, AKR1E2, PKHD1L1, ALG10B, PRAMEF1,
CSMD2, CHAD, CCNG2, DMD, OTOP2, LPAR2, ANXA1, SBF1, PEX5L, SCUBE2, PAQR5, UGT2B11, TIAM2, ADAMTS17, POU1F1, TIPE2, PREX1, CNTRL, ZSCAN31, PFKM, SMG6, NPPB, TNFRSF13B, LGI1, TNRC6C,
IL12RB2, RETREG2, ZCCHC7, USH2A, CCNE2, MKNK2, FCHO2, ACE, ABTB1, DHX37, FOXD4L1, AGAP2, SATB2, FBXW10, IHO1, PTPRJ, GLI2, HTR1F, PKD2L1, HERC1, STRADB, ZNF729, DGKG, CFH, STYK1,
CDH8, TRAF3, TKTL2, BARD1, ADAMTS9, TRPM3, FSHR, PCK1, KCNK10, DCAF1, MGAT1, UNC119B, LCTL, ERLEC1, COPG2, SZRD1, SLIT1, APOB, TBC1D9B, ZFPM2, CENPI, TMEM14A, DYTN
